Relations of Homo sapiens EMP3 in curated interaction databases, through Pathway Commons

EMP3 interacts with AAAS (BioGRID) [PMID 33961781]; ALG5 (BioGRID) [PMID 33961781]; AQP6 (IntAct/BioGRID) [PMID 32296183]; ATP6V0A1 (BioGRID) [PMID 33961781]; ATP6V0A2 (BioGRID) [PMID 33961781]; BSDC1 (IntAct) [PMID 30614533]; CD44 (BioGRID) [PMID 33961781]; CD47 (BioGRID) [PMID 33961781]; CD79A (IntAct/BioGRID) [PMID 32296183]; CLDN2 (IntAct/BioGRID) [PMID 32296183]; CLDN7 (IntAct/BioGRID) [PMID 32296183]; CMTM5 (IntAct) [PMID 30614533]; CREB3L1 (IntAct/BioGRID) [PMID 32296183]; CREM (IntAct/BioGRID) [PMID 21988832]; EDA (IntAct/BioGRID) [PMID 25416956, 31515488, 32296183]; ELOVL7 (IntAct/BioGRID) [PMID 32296183]; ERGIC3 (IntAct/BioGRID) [PMID 32296183]; FAM210B (IntAct/BioGRID) [PMID 32296183]; FLOT1 (IntAct) [PMID 30614533]; FNDC9 (IntAct/BioGRID) [PMID 32296183]; GJA5 (IntAct/BioGRID) [PMID 32296183]; GJB1 (IntAct/BioGRID) [PMID 32296183]; GPA33 (IntAct/BioGRID) [PMID 32296183]; GPR61 (IntAct/BioGRID) [PMID 32296183]; HSPA8 (BioGRID) [PMID 32687490].
EMP3 interacts with HTATIP2 (IntAct) [PMID 30614533]; IFNGR2 (IntAct/BioGRID) [PMID 32296183]; IL3RA (IntAct/BioGRID) [PMID 32296183]; KIR2DS2 (BioGRID) [PMID 32296183]; KIR3DL3 (IntAct/BioGRID) [PMID 32296183]; KLRC1 (IntAct/BioGRID) [PMID 32296183]; LDLRAD1 (IntAct/BioGRID) [PMID 32296183]; LEUTX (IntAct/BioGRID) [PMID 32296183]; LGALS3 (BioGRID) [PMID 33961781]; LHFPL5 (IntAct/BioGRID) [PMID 32296183]; LRRC4C (IntAct/BioGRID) [PMID 32296183]; LYVE1 (IntAct/BioGRID) [PMID 32296183]; MR1 (IntAct/BioGRID) [PMID 32296183]; MS4A3 (IntAct/BioGRID) [PMID 32296183]; MT-ND4 (BioGRID) [PMID 33961781]; MTMR9 (BioGRID) [PMID 33961781]; MUC1 (IntAct/BioGRID) [PMID 32296183]; NDC1 (BioGRID) [PMID 33961781]; NDUFA12 (BioGRID) [PMID 33961781]; NDUFA2 (BioGRID) [PMID 33961781]; NDUFA9 (BioGRID) [PMID 33961781]; NDUFB3 (BioGRID) [PMID 33961781]; NDUFS4 (BioGRID) [PMID 33961781]; NUPR1 (BioGRID) [PMID 32780723]; OCLN (BioGRID) [PMID 33961781].
EMP3 interacts with OPRM1 (IntAct/BioGRID) [PMID 32296183]; P2RX7 (HPRD) [PMID 12107182]; PHF6 (BioGRID) [PMID 33961781]; PLEKHB2 (IntAct/BioGRID) [PMID 32296183]; PLN (IntAct) [PMID 30614533]; PLP2 (IntAct) [PMID 30614533]; POTEI (BioGRID) [PMID 33961781]; RAB10 (IntAct) [PMID 30614533]; RAP2A (IntAct) [PMID 30614533]; RMDN3 (IntAct/BioGRID) [PMID 32296183]; RNF123 (BioGRID) [PMID 29676528]; SAR1A (IntAct/BioGRID) [PMID 32296183]; SCAMP4 (BioGRID) [PMID 33961781]; SCPEP1 (BioGRID) [PMID 33961781]; SECTM1 (IntAct/BioGRID) [PMID 32296183]; SIGLECL1 (IntAct/BioGRID) [PMID 32296183]; SLAMF8 (IntAct/BioGRID) [PMID 32296183]; SLC30A2 (IntAct/BioGRID) [PMID 32296183]; SLC35C2 (IntAct/BioGRID) [PMID 32296183]; SMIM3 (IntAct/BioGRID) [PMID 32296183]; SPACA1 (IntAct/BioGRID) [PMID 32296183]; TM4SF18 (IntAct/BioGRID) [PMID 32296183]; TM9SF4 (BioGRID) [PMID 33961781]; TMEM51 (IntAct) [PMID 30614533]; TMX2 (IntAct/BioGRID) [PMID 32296183].
EMP3 interacts with TSPAN12 (IntAct/BioGRID) [PMID 32296183]; VAMP3 (IntAct) [PMID 30614533]; VANGL1 (BioGRID) [PMID 33961781]; VSIG1 (IntAct/BioGRID) [PMID 32296183].